# Increased Heart Left Ventricle Weight MP:0003915

Organism: Mus musculus
Source: Enrichr library MGI Mammalian Phenotype Level 4 2024
Set type: genes associated with a phenotype
Resource: http://www.informatics.jax.org/

Genes (25):
- Atp6ap2 (ATPase, H+ transporting, lysosomal accessory protein 2)
- Cav1 (caveolin 1, caveolae protein)
- Ckm (creatine kinase, muscle)
- Cox7a1 (cytochrome c oxidase subunit 7A1)
- Csrp3 (cysteine and glycine-rich protein 3)
- CYP2J2
- Des (desmin)
- Epo (erythropoietin)
- Fitm1 (fat storage-inducing transmembrane protein 1)
- Fkbp1b (FK506 binding protein 1b)
- Gata5 (GATA binding protein 5)
- Itgb3 (integrin beta 3)
- Ldb3 (LIM domain binding 3)
- Mlip (muscular LMNA-interacting protein)
- Mylk3 (myosin light chain kinase 3)
- Ncor1 (nuclear receptor co-repressor 1)
- Ndufs6 (NADH:ubiquinone oxidoreductase core subunit S6)
- Nedd4l (neural precursor cell expressed, developmentally down-regulated gene 4-like)
- Pla2g4a (phospholipase A2, group IVA (cytosolic, calcium-dependent))
- Pnpla2 (patatin-like phospholipase domain containing 2)
- Smtn (smoothelin)
- Thbs4 (thrombospondin 4)
- Timp4 (tissue inhibitor of metalloproteinase 4)
- Ttn (titin)
- Vdr (vitamin D (1,25-dihydroxyvitamin D3) receptor)
